GO term: intracellular triglyceride homeostasis
Species: Homo sapiens
Database: Gene Ontology annotations
Description: A homeostatic process involved in the maintenance of a steady state level of triglyceride within a cell.
Identifier: GO:0035356
Synonyms: cellular triglyceride homeostasis
Parent terms: is a intracellular chemical homeostasis; is a triglyceride homeostasis
Aspect: biological process
Evidence codes: IDA direct assay; IEA electronic annotation; IMP mutant phenotype; ISS sequence or structural similarity

Genes annotated directly (10):
- C1QTNF3 (C1q and TNF related 3): involved in, IDA PMID:20739398
- SIRT1 (sirtuin 1): involved in, ISS; IEA
- SLC25A27 (solute carrier family 25 member 27): involved in, IEA
- FUNDC2 (FUN14 domain containing 2): involved in, IMP PMID:25855506
- FITM2 (fat storage inducing transmembrane protein 2): involved in, IEA; ISS PMID:18160536
- LDAH (lipid droplet associated hydrolase): involved in, IMP PMID:28578400; ISS; IEA
- PNPLA2 (patatin like domain 2, triacylglycerol lipase): involved in, IMP PMID:28578400
- NR1H4 (nuclear receptor subfamily 1 group H member 4): involved in, IDA PMID:20447400
- XBP1 (X-box binding protein 1): involved in, ISS
- DGAT2 (diacylglycerol O-acyltransferase 2): involved in, ISS; IEA
